Organism: Mus musculus
Source: Alliance of Genome Resources disease annotations
Evidence codes: IEA electronic annotation; TAS traceable author statement

Associated genes (62):
- Npy1r (neuropeptide Y receptor Y1): marker via orthology, IEA based on NPY1R (Hsa)
- Npy2r (neuropeptide Y receptor Y2): marker via orthology, IEA based on NPY2R (Hsa)
- Cacna1a (calcium channel, voltage-dependent, P/Q type, alpha 1A subunit): marker via orthology, IEA based on Cacna1a (Rno)
- Map2 (microtubule-associated protein 2): marker via orthology, IEA based on Map2 (Rno)
- Cxcr4 (C-X-C motif chemokine receptor 4): implicated via orthology, IEA based on Cxcr4 (Rno)
- Pgf (placental growth factor): marker via orthology, IEA based on PGF (Hsa)
- Mapt (microtubule-associated protein tau): implicated via orthology, IEA based on MAPT (Hsa)
- Azgp1 (alpha-2-glycoprotein 1, zinc): marker via orthology, IEA based on AZGP1 (Hsa)
- Rasgrf1 (RAS protein-specific guanine nucleotide-releasing factor 1): marker via orthology, IEA based on RASGRF1 (Hsa)
- Dbn1 (drebrin 1): marker via orthology, IEA based on Dbn1 (Rno)
- Casp2 (caspase 2): marker via orthology, IEA based on CASP2 (Hsa)
- Glud1 (glutamate dehydrogenase 1): marker via orthology, IEA based on Glud1 (Rno)
- Fos (Fos proto-oncogene, AP-1 transcription factor subunit): marker via orthology, IEA based on Fos (Rno)
- Vdac2 (voltage-dependent anion channel 2): marker via orthology, IEA based on Vdac2 (Rno)
- Grik5 (glutamate receptor, ionotropic, kainate 5 (gamma 2)): marker via orthology, IEA based on GRIK5 (Hsa), Grik5 (Rno)
- Mtor (mechanistic target of rapamycin kinase): implicated via orthology, IEA based on Mtor (Rno)
- Glul (glutamate-ammonia ligase): implicated, TAS (Glul<tm1.1Ncd>) PMID:30053506 | implicated via orthology, IEA based on Glul (Rno) | marker via orthology, IEA based on GLUL (Hsa)
- Mmp9 (matrix metallopeptidase 9): marker via orthology, IEA based on MMP9 (Hsa)
- Crhbp (corticotropin releasing hormone binding protein): marker via orthology, IEA based on Crhbp (Rno)
- Abcb1b (ATP-binding cassette, sub-family B member 1B): implicated via orthology, IEA based on Abcb1b (Rno)
- Dlg4 (discs large MAGUK scaffold protein 4): marker via orthology, IEA based on Dlg4 (Rno)
- Homer2 (homer scaffolding protein 2): marker via orthology, IEA based on Homer2 (Rno)
- Nsf (N-ethylmaleimide sensitive fusion protein): marker via orthology, IEA based on Nsf (Rno)
- Reln (reelin): marker via orthology, IEA based on RELN (Hsa)
- Foxo3 (forkhead box O3): marker via orthology, IEA based on FOXO3 (Hsa)
- Dcx (doublecortin): marker via orthology, IEA based on DCX (Hsa)
- Pdyn (prodynorphin): implicated via orthology, IEA based on PDYN (Hsa)
- Add1 (adducin 1): marker via orthology, IEA based on Add1 (Rno)
- Gdnf (glial cell line derived neurotrophic factor): implicated via orthology, IEA based on Gdnf (Rno)
- Slc6a1 (solute carrier family 6 (neurotransmitter transporter, GABA), member 1): marker via orthology, IEA based on SLC6A1 (Hsa), Slc6a1 (Rno)
- Adk (adenosine kinase): marker via orthology, IEA based on ADK (Hsa), Adk (Rno)
- Homer1 (homer scaffolding protein 1): implicated via orthology, IEA based on Homer1 (Rno)
- Dtnbp1 (dystrobrevin binding protein 1): marker via orthology, IEA based on DTNBP1 (Hsa), Dtnbp1 (Rno)
- Nos1 (nitric oxide synthase 1, neuronal): marker via orthology, IEA based on Nos1 (Rno)
- Slc32a1 (solute carrier family 32 (GABA vesicular transporter), member 1): implicated, TAS (Slc32a1<tm2(cre)Lowl>) PMID:32954490
- Ak2 (adenylate kinase 2): marker via orthology, IEA based on Ak2 (Rno)
- Kcnn4 (potassium intermediate/small conductance calcium-activated channel, subfamily N, member 4): implicated via orthology, IEA based on Kcnn4 (Rno)
- Agt (angiotensinogen): marker via orthology, IEA based on Agt (Rno)
- Cyfip1 (cytoplasmic FMR1 interacting protein 1): marker via orthology, IEA based on CYFIP1 (Hsa), Cyfip1 (Rno)
- Napa (N-ethylmaleimide sensitive fusion protein attachment protein alpha): marker via orthology, IEA based on NAPA (Hsa)
- Mbp (myelin basic protein): marker via orthology, IEA based on Mbp (Rno)
- Grin2b (glutamate receptor, ionotropic, NMDA2B (epsilon 2)): marker via orthology, IEA based on GRIN2B (Hsa)
- Hcn1 (hyperpolarization activated cyclic nucleotide gated potassium channel 1): marker via orthology, IEA based on HCN1 (Hsa), Hcn1 (Rno)
- Kcnab1 (potassium voltage-gated channel, shaker-related subfamily, beta member 1): implicated via orthology, IEA based on KCNAB1 (Hsa)
- Kcna1 (potassium voltage-gated channel, shaker-related subfamily, member 1): implicated, TAS (Kcna1<tm1Tem>) PMID:24270080
- Prickle1 (prickle planar cell polarity protein 1): implicated via orthology, IEA based on Prickle1 (Rno)
- Ntrk2 (neurotrophic tyrosine kinase, receptor, type 2): marker via orthology, IEA based on Ntrk2 (Rno)
- Npy (neuropeptide Y): implicated via orthology, IEA based on NPY (Hsa)
- Hdac2 (histone deacetylase 2): marker via orthology, IEA based on HDAC2 (Hsa)
- Grm1 (glutamate receptor, metabotropic 1): marker via orthology, IEA based on Grm1 (Rno)
- Actb (actin, beta): marker via orthology, IEA based on Actb (Rno)
- Crh (corticotropin releasing hormone): marker via orthology, IEA based on Crh (Rno)
- Cdc42 (cell division cycle 42): marker via orthology, IEA based on Cdc42 (Rno)
- Shh (sonic hedgehog signaling molecule): marker via orthology, IEA based on SHH (Hsa), Shh (Rno)
- Ywhaz (tyrosine 3-monooxygenase/tryptophan 5-monooxygenase activation protein, zeta polypeptide): marker via orthology, IEA based on YWHAZ (Hsa)
- Rgma (repulsive guidance molecule family member A): marker via orthology, IEA based on Rgma (Rno)
- Cabp1 (calcium binding protein 1): marker via orthology, IEA based on Cabp1 (Rno)
- Ptprz1 (protein tyrosine phosphatase receptor type Z, polypeptide 1): marker via orthology, IEA based on Ptprz1 (Rno)
- Fyn (Fyn proto-oncogene, Src family tyrosine kinase): marker via orthology, IEA based on Fyn (Rno)
- Ywhaq (tyrosine 3-monooxygenase/tryptophan 5-monooxygenase activation protein theta): marker via orthology, IEA based on YWHAQ (Hsa)
- Avp (arginine vasopressin): implicated via orthology, IEA based on Avp (Rno)
- Aqp4 (aquaporin 4): implicated via orthology, IEA based on AQP4 (Hsa)

Further genes annotated to more specific terms (4):
- Abcb1a (ATP-binding cassette, sub-family B member 1A)
- Cpa6 (carboxypeptidase A6)
- Gal (galanin and GMAP prepropeptide)
- Lgi1 (leucine-rich repeat LGI family, member 1)

Disease: temporal lobe epilepsy
A focal epilepsy that is characterized by recurrent, unprovoked focal seizures that originate in the temporal lobe of the brain and last about one or two minutes.
Identifier: DOID:3328
Synonyms: childhood benign psychomotor epilepsy; familial temporal epilepsy; familial temporal lobe epilepsy; lateral temporal epilepsy; temporal lobe epilepsies; TLE
Parent terms: is a focal epilepsy
Child terms with annotated genes: familial temporal lobe epilepsy 1 (1); familial temporal lobe epilepsy 3 (2); familial temporal lobe epilepsy 7 (1); familial temporal lobe epilepsy 5 (1); familial temporal lobe epilepsy 8 (1)
